Organism: Mus musculus (genes given as human orthologs)
Source: Harmonizome dataset MPO Gene-Phenotype Associations
Set type: phenotype
Association: gene-phenotype associations from phenotyping studies of knockout mice
Measurement: association by various assays depending on phenotype

Genes (12):
CD47, DNM1L, E2F3, EFNB2, ELK3, FOXP3, IGHMBP2, ITGA9, IVNS1ABP, MGRN1, NF1, PROX1

Gene list: pleural effusion
The presence of an excessive amount of fluid in the pleural cavity. (Human Phenotype Ontology, HP_0002202)
Link: http://www.informatics.jax.org/searches/Phat.cgi?id=MP:0010334
